Gene set: PMC7614775-EMS178742-supplement-Proteomics Table 1.pdf-14-MBD1 MBD1
Species: Homo sapiens
Database: Enrichr library Rummagene transcription factors
Study: PMC7614775
Set type: gene sets mined from supplementary tables of open-access papers
Resource: https://rummagene.com/

Genes (53):
SH2D3C, NELFCD, ERI3, WDR59, PRKD3, RNGTT, SECISBP2, ARHGAP4, TBCK, RFC4, ATP13A1, DRAP1, ARL11, EPHA4, QKI, RELB, PRKD2, NCAPD3, DR1, PRKD1, UBE2O, EDC4, CEP152, RPS15A, SORD,
ZBTB1, USP28, RASGRP4, CAT, ELP1, ARHGAP9, FYCO1, GTF3C5, DDX55, AKAP13, ZW10, SAFB, DYNC1H1, NUDCD1, VTA1, RPS14, GGPS1, MBD1, ZNF428, FERMT3, DIAPH1, TIMM17B, ZSWIM9, API5, TMEM154,
TSPAN32, DOCK8, PDS5A
